Organism: Gallus gallus
Source: miEAA, GO Annotations indirect mature

microRNAs (2):
gga-miR-128-3p, gga-miR-9-5p

microRNA set: ventral spinal cord development (GO:0021517)
